AQP4-AS1 (Homo sapiens): relations recorded in MSigDB transcription factor motif sets

AQP4-AS1 has its expression controlled by LEF1; MTF1; NKX2-1; NR3C1; PAX4; ZNF384.